Disease: Malignant Granular Cell Tumor
Species: Homo sapiens
Database: Rat Genome Database disease ontology annotations
Identifier: DOID:9008863
Parent terms: is a cell type cancer; is a granular cell tumor
Evidence codes: IAGP association of genotype and phenotype

Genes annotated directly (1):
- BRD7 (bromodomain containing 7): IAGP from ClinVar
